# SYK

Organism: Homo sapiens
Source: miEAA, miRTarBase mature

microRNAs (34):
- hsa-miR-4740-3p
- hsa-miR-365a-5p
- hsa-miR-6783-3p
- hsa-miR-1976
- hsa-miR-486-3p
- hsa-miR-7152-5p
- hsa-miR-6852-5p
- hsa-miR-615-3p
- hsa-miR-3199
- hsa-miR-642a-3p
- hsa-miR-3182
- hsa-miR-6742-3p
- hsa-miR-4643
- hsa-miR-1343-3p
- hsa-miR-4279
- hsa-miR-99b-3p
- hsa-miR-203a-3p
- hsa-miR-939-3p
- hsa-miR-4766-5p
- hsa-miR-5190
- hsa-miR-6727-3p
- hsa-miR-365b-5p
- hsa-miR-1468-5p
- hsa-miR-498-5p
- hsa-miR-6747-3p
- hsa-miR-4722-3p
- hsa-miR-8052
- hsa-miR-23b-5p
- hsa-miR-642b-3p
- hsa-miR-532-5p
- hsa-miR-331-3p
- hsa-miR-6778-3p
- hsa-miR-3074-5p
- hsa-miR-23a-5p
